# methylcrotonoyl-CoA carboxylase activity

Organism: Macaca mulatta
Source: Gene Ontology annotations
Aspect: molecular function
Evidence codes: IBA biological aspect of ancestor; IEA electronic annotation

Catalysis of the reaction: 3-methylbut-2-enoyl-CoA + ATP + bicarbonate = trans-3-methylglutaconyl-CoA + ADP + 2 H+ + phosphate.

Genes annotated directly (2):
- MCCC1 (methylcrotonyl-CoA carboxylase subunit 1): enables, IEA | contributes to, IEA; IBA
- MCCC2 (methylcrotonyl-CoA carboxylase subunit 2): enables, IEA | contributes to, IBA; IEA

Identifier: GO:0004485
Synonyms: MCCC activity
Parent terms: is a CoA carboxylase activity
